Set: intramolecular oxidoreductase activity
Species: Homo sapiens
Database: Harmonizome dataset GO Molecular Function Annotations 2015
Description: Catalysis of an oxidation-reduction (redox) reaction in which the hydrogen donor and acceptor are the same molecule, and no oxidized product appears. (Gene Ontology, GO_0016860)
Link: http://amigo.geneontology.org/amigo/term/GO:0016860
Set type: molecular function

Genes (53):
DCT, DDT, EBP, EBPL, ECI1, ECI2, EHHADH, EIF2B1, EIF2B2, EIF2B4, ERO1A, ERO1B, ERP27, ERP29, ERP44, GLRX2, GNPDA1, GNPDA2, GPI, HPGDS, HSD3B1, HSD3B2, HYI, IDI1, IDI2,
ITGB3, MIF, MPI, MRI1, P4HB, PDIA2, PDIA3, PDIA4, PDIA5, PDIA6, PDILT, PIGK, PTGDS, PTGES, PTGES2, PTGES3, PTGIS, QSOX1, RPIA, SREBF2, TBXAS1, TMX1, TMX3, TMX4, TPI1,
TXNDC11, TXNDC2, TXNDC5
